Organism: Caenorhabditis elegans
Source: Alliance of Genome Resources disease annotations
Evidence codes: IEA electronic annotation

Associated genes (53):
- cyd-1 (G1/S-specific cyclin-D): marker via orthology, IEA based on CCND1 (Hsa) | implicated via orthology, IEA based on CCND2 (Hsa)
- unc-38 (Acetylcholine receptor subunit alpha-type unc-38): marker via orthology, IEA based on CHRNA5 (Hsa) | implicated via orthology, IEA based on CHRNA5 (Hsa)
- dpf-2 (Dipeptidyl peptidase family member 2): marker via orthology, IEA based on FAP (Hsa)
- efl-1 (E2F/DP family winged-helix DNA-binding domain-containing protein): marker via orthology, IEA based on E2F3 (Hsa)
- cdk-4 (Cyclin-dependent kinase 4 homolog): marker via orthology, IEA based on CDK4 (Hsa)
- ptc-3 (Protein patched homolog 3): implicated via orthology, IEA based on PTCH1 (Hsa)
- cyc-2.2 (putative cytochrome c 2.2): marker via orthology, IEA based on CYCS (Hsa)
- rsp-3 (putative splicing factor, arginine/serine-rich 3): marker via orthology, IEA based on SRSF1 (Hsa)
- F53H4.6 (DNA repair and recombination protein RAD54-like): marker via orthology, IEA based on ERCC6 (Hsa)
- csb-1 (DNA repair and recombination protein RAD54-like): marker via orthology, IEA based on ERCC6 (Hsa)
- F38H4.4 (Tyrosine-protein phosphatase domain-containing protein): marker via orthology, IEA based on PTPN13 (Hsa) | implicated via orthology, IEA based on PTPN13 (Hsa)
- xnp-1 (Transcriptional regulator ATRX homolog): marker via orthology, IEA based on ATRX (Hsa)
- C46H11.3 (putative actin-related protein 2/3 complex subunit 5): marker via orthology, IEA based on ARPC5 (Hsa)
- ptc-1 (Protein patched homolog 1;SSD domain-containing protein): implicated via orthology, IEA based on PTCH1 (Hsa)
- idh-2 (Isocitrate dehydrogenase): marker via orthology, IEA based on IDH2 (Hsa) | implicated via orthology, IEA based on IDH2 (Hsa)
- hmp-2 (Armadillo/beta-catenin-like repeat protein;Beta-catenin-like protein hmp-2): marker via orthology, IEA based on CTNNB1 (Hsa)
- T13H5.8 (Lipid scramblase CLPTM1L): marker via orthology, IEA based on CLPTM1L (Hsa) | implicated via orthology, IEA based on CLPTM1L (Hsa)
- F59F5.3 (Protein kinase domain-containing protein): marker via orthology, IEA based on CSF1R (Hsa)
- psr-1 (Bifunctional arginine demethylase and lysyl-hydroxylase psr-1;JmjC domain-containing protein): marker via orthology, IEA based on JMJD6 (Hsa)
- ssu-1 (Sulfotransferase ssu-1): implicated via orthology, IEA based on SULT1A1 (Hsa)
- trt-1 (Telomerase reverse transcriptase): implicated via orthology, IEA based on TERT (Hsa)
- fubl-4 (K Homology domain-containing protein): marker via orthology, IEA based on FUBP1 (Hsa)
- svh-5 (ETS domain-containing protein;Ets-domain protein): marker via orthology, IEA based on EHF (Hsa)
- rsp-4 (putative splicing factor, arginine/serine-rich 4): marker via orthology, IEA based on SRSF2 (Hsa)
- idh-1 (Isocitrate dehydrogenase): marker via orthology, IEA based on IDH1 (Hsa)
- lam-2 (Laminin-like protein lam-2): marker via orthology, IEA based on LAMC2 (Hsa)
- ceh-2 (Homeobox protein ceh-2): marker via orthology, IEA based on EMX2 (Hsa)
- ddr-2 (Discoidin domain-containing receptor tyrosine kinase B): marker via orthology, IEA based on DDR2 (Hsa)
- let-756 (Protein let-756): marker via orthology, IEA based on FGF9 (Hsa)
- fubl-3 (K Homology domain-containing protein): marker via orthology, IEA based on FUBP1 (Hsa)
- aat-1 (Large neutral amino acids transporter small subunit 1): implicated via orthology, IEA based on SLC7A5 (Hsa)
- aat-3 (Large neutral amino acids transporter small subunit 1): implicated via orthology, IEA based on SLC7A5 (Hsa)
- unc-63 (Acetylcholine receptor subunit alpha-type unc-63): marker via orthology, IEA based on CHRNA5 (Hsa) | implicated via orthology, IEA based on CHRNA5 (Hsa)
- gpx-3 (Glutathione peroxidase 3): implicated via orthology, IEA based on GPX1 (Hsa)
- F55F8.7 (Protein-tyrosine-phosphatase): implicated via orthology, IEA based on PTPN13 (Hsa) | marker via orthology, IEA based on PTPN13 (Hsa)
- fubl-1 (K Homology domain-containing protein): marker via orthology, IEA based on FUBP1 (Hsa)
- acr-3 (Acetylcholine receptor subunit beta-type acr-3): implicated via orthology, IEA based on CHRNB4 (Hsa) | marker via orthology, IEA based on CHRNB4 (Hsa)
- sli-1 (E3 ubiquitin-protein ligase CBL): marker via orthology, IEA based on CBLB (Hsa)
- lip-1 (Dual specificity protein phosphatase lip-1): implicated via orthology, IEA based on DUSP6 (Hsa)
- arx-7 (Actin-related protein 2/3 complex subunit 5): marker via orthology, IEA based on ARPC5 (Hsa)
- fubl-2 (K Homology domain-containing protein): marker via orthology, IEA based on FUBP1 (Hsa)
- xpc-1 (XPC (Xeroderma Pigmentosum group C) DNA repair gene homolog): implicated via orthology, IEA based on XPC (Hsa)
- pole-1 (DNA polymerase epsilon catalytic subunit): implicated via orthology, IEA based on POLE (Hsa)
- acr-8 (AcetylCholine Receptor): implicated via orthology, IEA based on CHRNA5 (Hsa) | marker via orthology, IEA based on CHRNA5 (Hsa)
- cyc-2.1 (Cytochrome c 2.1): marker via orthology, IEA based on CYCS (Hsa)
- kin-32 (Inactive tyrosine-protein kinase kin-32): marker via orthology, IEA based on PTK2 (Hsa)
- src-1 (Tyrosine protein-kinase src-1): marker via orthology, IEA based on SRC (Hsa)
- atm-1 (Serine/threonine-protein kinase ATM): implicated via orthology, IEA based on ATM (Hsa)
- set-16 (PHD-type domain-containing protein): implicated via orthology, IEA based on KMT2D (Hsa)
- dep-1 (Receptor-type tyrosine-protein phosphatase dep-1): implicated via orthology, IEA based on PTPRJ (Hsa)
- egl-15 (Myoblast growth factor receptor egl-15;receptor protein-tyrosine kinase): implicated via orthology, IEA based on FGFR4 (Hsa)
- src-2 (Tyrosine protein-kinase src-2): marker via orthology, IEA based on SRC (Hsa)
- aat-2 (Amino Acid Transporter): implicated via orthology, IEA based on SLC7A5 (Hsa)

Disease: lung squamous cell carcinoma
A non-small cell lung carcinoma that has material basis in the squamous cell.
Identifier: DOID:3907
Synonyms: epidermoid carcinoma of lung; epidermoid cell carcinoma of the lung; LUSC; SCC - Squamous cell carcinoma of lung; Squamous cell carcinoma of lung; squamous cell carcinoma of the lung
Parent terms: is a squamous cell carcinoma; is a lung non-small cell carcinoma
